Disease: Leber congenital amaurosis 14
Species: Xenopus tropicalis
Database: Alliance of Genome Resources disease annotations
Description: A Leber congenital amaurosis that has material basis in mutation in the LRAT gene on chromosome 4q31.
Identifier: DOID:0110188
Synonyms: LCA14; LRAT-RELATED CONDITION; LRAT-RELATED DISORDERS
Parent terms: is a autosomal recessive disease; is a retinitis pigmentosa; is a Leber congenital amaurosis
Evidence codes: IEA electronic annotation

Associated genes (1):
- lrat (lecithin retinol acyltransferase): implicated via orthology, IEA based on LRAT (Hsa), Lrat (Mmu)
